Organism: Homo sapiens
Source: Harmonizome dataset GeneSigDB Published Gene Signatures
Set type: PubMedID
Association: gene-PubMedID associations by PubMedID of publication reporting gene signature
Measurement: association by data aggregation

Genes (41):
ALDH6A1, ALPG, ALPP, BNIP3L, CLIC3, CTDSPL, DAAM1, DNAJB6, DYNLT3, EMP1, ENPP1, FGFR2, FN1, GCC2, HRK, IGFBP3, KRT13, KRT4, LANCL1, MACROH2A1, MAFB, MARCKS, MARF1, MBNL2, NAT1,
NFS1, PEG10, PLCE1, PNMT, PSG6, RTN2, SFRP1, SLC16A5, SPARC, TAGLN, THBS1, UBL3, VAMP3, VGLL1, WIPI1, WNT5A

Set: 16024939-Table2
Study: PMID:16024939
Link: http://genesigdb.org/genesigdb/signaturedetail.jsp?signatureId=16024939-Table2
